Synaptic term: synaptic vesicle priming
Species: Homo sapiens
Database: SynGO expert annotations, shown on human orthologs
Identifier: GO:0016082
Parent terms: under synaptic vesicle exocytosis
Child terms with annotated genes: regulation of synaptic vesicle priming (7)

Genes annotated directly (13):
- CADPS (calcium dependent secretion activator): (Cultured neurons, Genetic transformation, Whole-cell patch clamp) PMID 18022372
- CADPS2 (calcium dependent secretion activator 2): (Cultured neurons, Genetic transformation, Over-expression, Whole-cell patch clamp) PMID 25437547
- EFR3A (EFR3 homolog A): (Cultured neurons, Intact tissue, Genetic transformation, Whole-cell patch clamp, Electrophysiology) PMID 30867420
- ERC1 (ELKS/RAB6-interacting/CAST family member 1): (Cultured neurons, Genetic transformation, Whole-cell patch clamp) PMID 27253063
- ERC2 (ELKS/RAB6-interacting/CAST family member 2): (Intact tissue, Cultured neurons, Genetic transformation, Whole-cell patch clamp) PMID 19874790; (Cultured neurons, Genetic transformation, Whole-cell patch clamp) PMID 27253063
- NAPA (NSF attachment protein alpha): (Cultured neurons, Genetic transformation, Whole-cell patch clamp) PMID 21040848
- OTOF (otoferlin): (Intact tissue, Antibody, Confocal) PMID 25609709
- RIMS1 (regulating synaptic membrane exocytosis 1): (Cultured neurons, Genetic transformation, Whole-cell patch clamp) PMID 21262469; (Cultured neurons, Genetic transformation, Whole-cell patch clamp) PMID 22753485
- RIMS2 (regulating synaptic membrane exocytosis 2): (Cultured neurons, Genetic transformation, Whole-cell patch clamp) PMID 21262469; (Cultured neurons, Genetic transformation, Whole-cell patch clamp) PMID 22753485
- RPH3A (rabphilin 3A): (Cultured neurons, Genetic transformation, Whole-cell patch clamp) PMID 16763567
- STXBP1 (syntaxin binding protein 1): (Cultured neurons, Genetic transformation, Over-expression, Whole-cell patch clamp) PMID 17110441
- SV2A (synaptic vesicle glycoprotein 2A): (Cultured neurons, Genetic transformation, Whole-cell patch clamp) PMID 19176798
- VAMP1 (vesicle associated membrane protein 1): (Cultured neurons, Genetic transformation, RNAi / shRNA, Over-expression, Antibody, Confocal, Whole-cell patch clamp) PMID 24944211

Further genes annotated to more specific terms (6):
NAPB, STXBP5, SYNGR3, BRSK1, OSBPL2, SYP
